Organism: Homo sapiens
Source: Gene Ontology annotations
Aspect: biological process
Evidence codes: IBA biological aspect of ancestor; IEA electronic annotation; IMP mutant phenotype; ISS sequence or structural similarity

Genes annotated directly (6):
- ACTA1 (actin alpha 1, skeletal muscle): involved in, IMP PMID:11333380; IBA
- TTN (titin): involved in, IMP PMID:9817758
- PROX1 (prospero homeobox 1): involved in, ISS; IEA
- LMOD3 (leiomodin 3): involved in, IMP PMID:25250574
- ACTC1 (actin alpha cardiac muscle 1): involved in, ISS
- TCAP (titin-cap): involved in, IMP PMID:9817758; IBA

GO term: skeletal muscle thin filament assembly
The aggregation, arrangement and bonding together of proteins to form the actin-based thin filaments of myofibrils in skeletal muscle.
Identifier: GO:0030240
Parent terms: is a actin filament organization; part of skeletal myofibril assembly
